polyamine biosynthetic process
Danio rerio, Gene Ontology annotations

The chemical reactions and pathways resulting in the formation of polyamines, any organic compound containing two or more amino groups.

Identifier: GO:0006596
Synonyms: polyamine anabolism; polyamine biosynthesis; polyamine formation; polyamine synthesis
Parent terms: is a polyamine metabolic process; is a biogenic amine biosynthetic process
Child terms with annotated genes: spermidine biosynthetic process (1); putrescine biosynthetic process (2)
Aspect: biological process
Evidence codes: IEA electronic annotation

Genes annotated directly (3):
- azin1a (antizyme inhibitor 1a): involved in, IEA
- srm (spermidine synthase): involved in, IEA
- azin1b (antizyme inhibitor 1b): involved in, IEA
